Organism: Homo sapiens
Source: DSigDB
Evidence: text mining of abstracts

Genes named with it (2):
- ABCC10 (ATP binding cassette subfamily C member 10): PMID 23329012, 20883477, 20843337, 19926984, 21140215, 23316067
- LGALS14 (galectin 14): PMID 20406855, 20883477, 20843337, 21140215, 23316067, 22960173

Compound: Lubiprostone
